# protein retention in Golgi apparatus

Organism: Bos taurus
Source: Gene Ontology annotations
Aspect: biological process
Evidence codes: IBA biological aspect of ancestor; IEA electronic annotation

The retention of proteins within the Golgi apparatus. Golgi-localized carbohydrate-modifying enzymes have a short N-terminal domain that faces the cytosol, a single transmembrane alpha helix, and a large C-terminal domain that faces the Golgi lumen and that contains the catalytic site. How the membrane-spanning alpha helix in a Golgi enzyme causes its localization and prevents its movement to the plasma membrane is not known.

Genes annotated directly (2):
- COG7 (component of oligomeric golgi complex 7): involved in, IBA
- SORL1 (sortilin related receptor 1): involved in, IEA

Identifier: GO:0045053
Synonyms: protein-Golgi retention; retention of protein in Golgi
Parent terms: is a maintenance of protein location in cell; part of protein localization to Golgi apparatus
